# regulation of plasma membrane raft polarization

Organism: Rattus norvegicus
Source: Gene Ontology annotations
Aspect: biological process
Evidence codes: ISO sequence orthology

Any process that modulates the frequency, rate or extent of plasma membrane raft polarization.

Genes annotated directly (1):
- Gsn (gelsolin): involved in, ISO

Identifier: GO:1903906
Parent terms: is a regulation of cellular localization; is a regulation of plasma membrane organization
Regulates: regulates plasma membrane raft polarization
